increased uterus tumor incidence
Mus musculus (genes given as human orthologs), Harmonizome dataset MPO Gene-Phenotype Associations

Link: http://www.informatics.jax.org/searches/Phat.cgi?id=MP:0009222
Set type: phenotype
Association: gene-phenotype associations from phenotyping studies of knockout mice
Measurement: association by various assays depending on phenotype

Genes (12):
MLH1, FSHR, MSH2, RINT1, COP1, TSC1, STK11, HTATIP2, CABLES1, MSH6, FBXO4, PTEN
